Organism: Homo sapiens
Source: Enrichr library huMAP
Set type: proteins that physically interact with the named protein or belong to its complex
Resource: http://proteincomplexes.org/

Genes (33):
- ACIN1 (apoptotic chromatin condensation inducer 1)
- CDC73 (cell division cycle 73)
- CLK2 (CDC like kinase 2)
- DDX46 (DEAD-box helicase 46)
- EFTUD2 (elongation factor Tu GTP binding domain containing 2)
- LOC102724594 (U2 small nuclear RNA auxiliary factor 1 like 5)
- LUC7L (LUC7 like)
- LUC7L3 (LUC7 like 3 pre-mRNA splicing factor)
- MKRN1 (makorin ring finger protein 1)
- PNN (pinin, desmosome associated protein)
- PPHLN1 (periphilin 1)
- PPIG (peptidylprolyl isomerase G)
- PRPF40A (pre-mRNA processing factor 40A)
- PRPF8 (pre-mRNA processing factor 8)
- PTMA (prothymosin alpha)
- RBM39 (RNA binding motif protein 39)
- RNPS1 (RNA binding protein with serine rich domain 1)
- SNRNP70 (small nuclear ribonucleoprotein U1 subunit 70)
- SRRM2 (serine/arginine repetitive matrix 2)
- SRSF11 (serine and arginine rich splicing factor 11)
- SRSF2 (serine and arginine rich splicing factor 2)
- SRSF3 (serine and arginine rich splicing factor 3)
- SRSF4 (serine and arginine rich splicing factor 4)
- SRSF5 (serine and arginine rich splicing factor 5)
- SRSF6 (serine and arginine rich splicing factor 6)
- SRSF7 (serine and arginine rich splicing factor 7)
- SRSF8 (serine and arginine rich splicing factor 8)
- THOC2 (THO complex subunit 2)
- THRAP3 (thyroid hormone receptor associated protein 3)
- TRA2B (transformer 2 beta homolog)
- VIRMA (vir like m6A methyltransferase associated)
- WBP11 (WW domain binding protein 11)
- ZC3H14 (zinc finger CCCH-type containing 14)

Gene set: SRSF1
